Organism: Homo sapiens
Source: Harmonizome dataset Pathway Commons Protein-Protein Interactions
Set type: interacting protein
Association: protein-protein associations from low-throughput or high-throughput protein-protein interaction data
Measurement: association by data aggregation

Genes (21):
APP, FGF10, HLA-DRB3, MC1R, MC2R, MC3R, MC4R, MC5R, MEP1A, NRDC, PAM, PCSK1, SNAP23, SNAP25, SNAP29, STX3, VAMP1, VAMP2, VAMP3, VAMP8, VTN

Set: POMC
proopiomelanocortin. This gene encodes a polypeptide hormone precursor that undergoes extensive, tissue-specific, post-translational processing via cleavage by subtilisin-like enzymes known as prohormone convertases. There are eight potential cleavage sites within the polypeptide precursor and, depending on tissue type and the available convertases, processing may yield as many as ten biologically active peptides involved in diverse cellular functions. The encoded protein is synthesized mainly in corticotroph cells of the anterior pituitary where four cleavage sites are used; adrenocorticotrophin, essential for normal steroidogenesis and the maintenance of normal adrenal weight, and lipotropin beta are the major end products. In other tissues, including the hypothalamus, placenta, and epithelium, all cleavage sites may be used, giving rise to peptides with roles in pain and energy homeostasis, melanocyte stimulation, and immune modulation. These include several distinct melanotropins, lipotropins, and endorphins that are contained within the adrenocorticotrophin and beta-lipotropin peptides. The antimicrobial melanotropin alpha peptide exhibits antibacterial and antifungal activity. Mutations in this gene have been associated with early onset obesity, adrenal insufficiency, and red hair pigmentation. Alternatively spliced transcript variants encoding the same protein have been described. [provided by RefSeq, Nov 2014] (NCBI Entrez Gene Database, 5443)
Link: http://www.ncbi.nlm.nih.gov/gene/5443
